Organism: Xenopus laevis
Source: Alliance of Genome Resources disease annotations
Evidence codes: IEA electronic annotation

Associated genes (1):
- dzip1.L (DAZ interacting zinc finger protein 1 L homeolog): implicated via orthology, IEA based on DZIP1 (Hsa)

Disease: spermatogenic failure 47
A spermatogenic failure characterized by asthenoteratospermia,reduced sperm concentrations, and immotile spermatozoa with short or absent flagella as well as centriolar abnormalities that has material basis in homozygous or compound heterozygous mutation in the DZIP1 gene on chromosome 13q32.1.
Identifier: DOID:0112175
Synonyms: SPGF47
Parent terms: is a autosomal recessive disease; is a spermatogenic failure
